# Leber congenital amaurosis 1

Organism: Mus musculus
Source: Alliance of Genome Resources disease annotations
Evidence codes: IEA electronic annotation; TAS traceable author statement

A Leber congenital amaurosis characterized by severe cone-rod dystrophy with photophobia, high hyperopia, and poor but stable vision with no visual improvement and that has material basis in mutation in the GUCY2D gene on chromosome 17p13.

Associated genes (1):
- Gucy2e (guanylate cyclase 2e): implicated, TAS (Gucy2e<cpfl9>) | implicated via orthology, IEA based on GUCY2D (Hsa)

Identifier: DOID:0110078
Synonyms: amaurosis congenita of Leber I; amaurosis congenita of Leber, type 1; CRB; LCA1; Leber congenital amaurosis, type 1
Parent terms: is a autosomal recessive disease; is a Leber congenital amaurosis
